Organism: Bos taurus
Source: Gene Ontology annotations
Aspect: molecular function
Evidence codes: IBA biological aspect of ancestor; IEA electronic annotation; ISS sequence or structural similarity

Genes annotated directly (1):
- CAMK2B: enables, IEA; ISS; IBA

Genes annotated directly: enables, IEA (7):
CAMK1, CAMK2A, CAMK2G, CAMKK1, CAMKK2, DAPK1, PNCK

Genes annotated directly: enables, IEA; IBA (4):
CAMK1D, CAMK1G, CAMK2D, CAMK4

Genes annotated directly: enables, IBA (4):
- MAPKAPK2 (MAPK activated protein kinase 2)
- MAPKAPK3 (MAPK activated protein kinase 3)
- MAPKAPK5 (MAPK activated protein kinase 5)
- MKNK1 (MAPK interacting serine/threonine kinase 1)

Further genes annotated to more specific terms (3):
PHKG2, EEF2K, PHKG1

GO term: calcium/calmodulin-dependent protein kinase activity
Calmodulin-dependent catalysis of the reactions: ATP + a protein serine = ADP + protein serine phosphate; and ATP + a protein threonine = ADP + protein threonine phosphate. This activity require the presence of calcium-bound calmodulin.
Identifier: GO:0004683
Synonyms: Ca2+/CaM-dependent kinase activity; calcium- and calmodulin-dependent protein kinase activity; calmodulin regulated protein kinase activity; calmodulin-dependent protein kinase activity
Parent terms: is a protein serine/threonine kinase activity
Child terms with annotated genes: elongation factor-2 kinase activity (1); phosphorylase kinase activity (2)
